Organism: Homo sapiens
Source: Enrichr library BioPlex 2017
Set type: proteins that physically interact with the named protein or belong to its complex
Resource: http://bioplex.hms.harvard.edu/

Genes (42):
ASB1 ASB13 ASB2 ASB3 ASB6 ASB7 ASB8 ASB9 CAND1 CISH ELOC FEM1A FEM1B FEM1C KLHDC2 KLHDC3 LRRC28 LRRC41 LRRC58 METAP2 NEDD8 NOSIP PCMTD1 PCMTD2 RAB40A
RAB40AL RAB40B RAB40C RNF187 RNF7 SOCS2 SOCS4 SOCS5 SOCS6 SOCS7 SPSB2 SPSB3 SPSB4 TOP2B TULP4 WSB1 WSB2

Gene set: CUL5
